Organism: Homo sapiens
Source: Enrichr library PheWeb 2019
Set type: genes mapped to variants associated with a trait
Resource: http://pheweb.sph.umich.edu/

Genes (32):
AGTR1 BTBD9 DAPK1 DLGAP2 ELOVL6 EYS FASTKD2 FTO HS6ST3 IRS2 MAP3K8 MCU MSX1 MYH10 MYO1B NDST3 NRSN1 NTM OSBPL10 OTOL1 PPP4R1L PRSS12 PSD3 PTPRS RAB22A
RFC3 SPMIP7 TCL1B TPRXL TSNARE1 WNT7A ZNF169

Gene list: Obesity
